microRNA set: cAMP-mediated signaling (GO:0019933)
Species: Homo sapiens
Database: miEAA, GO Annotations indirect mature

microRNAs (528):
hsa-miR-4426, hsa-miR-10a-5p, hsa-miR-204-5p, hsa-miR-5002-5p, hsa-miR-6086, hsa-miR-3689b-3p, hsa-miR-4701-5p, hsa-miR-4438, hsa-miR-5196-5p, hsa-miR-6871-5p, hsa-miR-4780, hsa-let-7f-2-3p, hsa-miR-520a-3p, hsa-miR-8084, hsa-miR-369-3p, hsa-miR-548ba, hsa-miR-149-5p, hsa-let-7c-5p, hsa-miR-520e-3p, hsa-miR-665, hsa-miR-30c-2-3p, hsa-miR-4290, hsa-miR-7849-3p, hsa-miR-548h-3p, hsa-miR-1226-5p,
hsa-miR-3145-5p, hsa-miR-6083, hsa-miR-27b-3p, hsa-miR-4728-5p, hsa-miR-5011-3p, hsa-miR-6888-5p, hsa-miR-433-3p, hsa-miR-6076, hsa-miR-421, hsa-miR-4684-3p, hsa-miR-495-3p, hsa-miR-10b-5p, hsa-miR-15b-5p, hsa-miR-4768-3p, hsa-miR-5588-5p, hsa-miR-3910, hsa-miR-193b-5p, hsa-miR-4680-5p, hsa-miR-3924, hsa-miR-98-3p, hsa-miR-4799-3p, hsa-miR-3128, hsa-miR-6818-3p, hsa-miR-4689, hsa-miR-6738-5p,
hsa-miR-221-5p, hsa-miR-326, hsa-miR-7152-3p, hsa-miR-203a-3p, hsa-miR-3182, hsa-miR-4736, hsa-miR-378a-3p, hsa-miR-5692c, hsa-miR-623, hsa-miR-6799-5p, hsa-miR-6883-5p, hsa-miR-101-3p, hsa-miR-30c-1-3p, hsa-miR-34b-3p, hsa-miR-2116-5p, hsa-miR-5590-3p, hsa-miR-18a-5p, hsa-miR-520h, hsa-miR-605-5p, hsa-let-7f-5p, hsa-miR-5691, hsa-miR-5196-3p, hsa-miR-4677-5p, hsa-miR-19a-3p, hsa-miR-1247-5p,
hsa-miR-105-5p, hsa-miR-424-3p, hsa-miR-192-3p, hsa-miR-3120-3p, hsa-miR-640, hsa-miR-6835-3p, hsa-miR-4266, hsa-let-7e-5p, hsa-miR-483-5p, hsa-miR-625-5p, hsa-miR-4652-3p, hsa-miR-106a-5p, hsa-miR-578, hsa-miR-215-3p, hsa-miR-345-3p, hsa-miR-3171, hsa-miR-6846-3p, hsa-miR-6734-5p, hsa-miR-6764-3p, hsa-miR-4714-3p, hsa-miR-3620-3p, hsa-miR-484, hsa-miR-659-3p, hsa-miR-526b-3p, hsa-miR-506-3p,
hsa-miR-885-5p, hsa-let-7b-5p, hsa-miR-4743-3p, hsa-miR-6808-5p, hsa-miR-302d-3p, hsa-miR-3155b, hsa-miR-6801-5p, hsa-miR-125a-3p, hsa-miR-4753-3p, hsa-miR-1304-5p, hsa-miR-4803, hsa-miR-7151-3p, hsa-miR-500b-3p, hsa-miR-1185-1-3p, hsa-miR-218-5p, hsa-miR-940, hsa-miR-6824-3p, hsa-miR-6818-5p, hsa-miR-199a-5p, hsa-miR-3606-3p, hsa-miR-6782-3p, hsa-miR-143-3p, hsa-miR-3929, hsa-miR-3614-3p, hsa-miR-3120-5p,
hsa-miR-4425, hsa-miR-6715a-3p, hsa-miR-19b-3p, hsa-miR-3928-3p, hsa-miR-466, hsa-miR-5685, hsa-let-7g-5p, hsa-miR-377-5p, hsa-miR-4755-5p, hsa-miR-6867-5p, hsa-miR-4716-5p, hsa-let-7b-3p, hsa-miR-574-5p, hsa-miR-3657, hsa-miR-329-3p, hsa-miR-155-5p, hsa-miR-4789-3p, hsa-let-7a-5p, hsa-miR-6873-3p, hsa-miR-6864-3p, hsa-miR-6502-3p, hsa-miR-5692a, hsa-miR-4451, hsa-miR-4774-3p, hsa-miR-4789-5p,
hsa-miR-429, hsa-miR-4683, hsa-miR-296-3p, hsa-miR-548g-5p, hsa-miR-23b-3p, hsa-miR-548ac, hsa-miR-181a-5p, hsa-miR-4735-5p, hsa-miR-6516-5p, hsa-miR-8066, hsa-miR-548ag, hsa-miR-4666a-3p, hsa-miR-519d-3p, hsa-miR-6838-5p, hsa-miR-7974, hsa-miR-8082, hsa-miR-6780b-3p, hsa-miR-130b-5p, hsa-miR-125b-2-3p, hsa-miR-31-3p, hsa-miR-942-5p, hsa-miR-548aj-5p, hsa-miR-146a-3p, hsa-miR-4662b, hsa-miR-4760-5p,
hsa-miR-363-3p, hsa-let-7d-3p, hsa-miR-345-5p, hsa-miR-140-3p, hsa-miR-520c-3p, hsa-miR-5186, hsa-miR-128-3p, hsa-miR-6785-5p, hsa-miR-23a-5p, hsa-miR-297, hsa-miR-138-5p, hsa-miR-4761-5p, hsa-miR-513a-3p, hsa-miR-4522, hsa-miR-17-5p, hsa-miR-136-5p, hsa-let-7i-5p, hsa-miR-3714, hsa-miR-99a-5p, hsa-miR-4793-5p, hsa-miR-889-5p, hsa-miR-1197, hsa-miR-1267, hsa-miR-548d-3p, hsa-miR-1468-3p,
hsa-miR-4747-5p, hsa-miR-4646-3p, hsa-miR-3152-5p, hsa-miR-423-5p, hsa-miR-1323, hsa-miR-3942-3p, hsa-miR-383-3p, hsa-miR-383-5p, hsa-miR-6514-5p, hsa-miR-1207-5p, hsa-miR-4763-3p, hsa-miR-6807-5p, hsa-miR-4731-5p, hsa-miR-4433b-5p, hsa-miR-215-5p, hsa-miR-5698, hsa-miR-3184-5p, hsa-miR-1257, hsa-miR-512-3p, hsa-miR-455-3p, hsa-miR-6773-3p, hsa-miR-885-3p, hsa-miR-548e-5p, hsa-miR-1227-3p, hsa-miR-300,
hsa-miR-550b-2-5p, hsa-miR-567, hsa-miR-302b-3p, hsa-miR-497-5p, hsa-miR-504-3p, hsa-miR-6814-5p, hsa-miR-1305, hsa-miR-424-5p, hsa-miR-6080, hsa-miR-3157-5p, hsa-miR-181b-5p, hsa-miR-6504-3p, hsa-miR-6797-3p, hsa-miR-3194-3p, hsa-miR-5582-3p, hsa-miR-22-5p, hsa-let-7f-1-3p, hsa-miR-20b-5p, hsa-miR-24-3p, hsa-miR-576-5p, hsa-miR-200c-3p, hsa-miR-6499-3p, hsa-miR-3135b, hsa-miR-887-5p, hsa-miR-515-5p,
hsa-miR-190a-3p, hsa-miR-33b-5p, hsa-miR-548o-3p, hsa-miR-26a-5p, hsa-miR-4755-3p, hsa-miR-361-5p, hsa-miR-216a-3p, hsa-miR-642a-3p, hsa-miR-3646, hsa-miR-4435, hsa-miR-6891-5p, hsa-miR-302e, hsa-miR-4691-5p, hsa-miR-4687-3p, hsa-miR-150-5p, hsa-miR-4422, hsa-miR-4776-3p, hsa-miR-5006-3p, hsa-miR-29b-2-5p, hsa-miR-335-3p, hsa-miR-7110-3p, hsa-miR-4292, hsa-miR-6792-3p, hsa-miR-4767, hsa-miR-4502,
hsa-miR-2467-5p, hsa-miR-5589-5p, hsa-miR-6857-3p, hsa-miR-4286, hsa-miR-548x-5p, hsa-miR-409-3p, hsa-miR-124-3p, hsa-miR-6858-5p, hsa-miR-4328, hsa-miR-381-3p, hsa-miR-5692b, hsa-miR-4458, hsa-miR-103a-3p, hsa-miR-4308, hsa-miR-6888-3p, hsa-miR-338-5p, hsa-miR-373-3p, hsa-miR-6895-3p, hsa-miR-6778-5p, hsa-miR-3671, hsa-miR-664a-3p, hsa-miR-6868-3p, hsa-miR-588, hsa-miR-4760-3p, hsa-miR-1324,
hsa-miR-450b-5p, hsa-miR-5088-3p, hsa-miR-4263, hsa-miR-93-5p, hsa-miR-744-5p, hsa-miR-330-5p, hsa-miR-101-5p, hsa-miR-34b-5p, hsa-miR-4735-3p, hsa-miR-4669, hsa-miR-212-3p, hsa-miR-1237-3p, hsa-miR-4311, hsa-miR-520g-3p, hsa-miR-3652, hsa-miR-624-3p, hsa-miR-4539, hsa-miR-4478, hsa-miR-4513, hsa-miR-513b-5p, hsa-miR-26b-5p, hsa-miR-4682, hsa-miR-377-3p, hsa-miR-593-3p, hsa-miR-615-3p,
hsa-miR-4717-3p, hsa-miR-6834-5p, hsa-miR-592, hsa-miR-511-3p, hsa-miR-520b-3p, hsa-miR-4647, hsa-miR-195-5p, hsa-miR-206, hsa-miR-302c-3p, hsa-miR-1258, hsa-miR-3611, hsa-miR-548ai, hsa-miR-548f-5p, hsa-miR-302a-3p, hsa-miR-3680-3p, hsa-miR-200b-3p, hsa-miR-331-3p, hsa-miR-7114-5p, hsa-miR-4699-5p, hsa-miR-2115-3p, hsa-miR-583, hsa-miR-5585-5p, hsa-miR-3689c, hsa-miR-520d-3p, hsa-miR-7150,
hsa-miR-4671-5p, hsa-miR-450a-1-3p, hsa-miR-6506-5p, hsa-miR-8061, hsa-miR-1265, hsa-miR-367-5p, hsa-miR-4439, hsa-miR-6832-5p, hsa-miR-4284, hsa-miR-519e-5p, hsa-miR-4786-5p, hsa-miR-3927-3p, hsa-miR-656-3p, hsa-miR-20a-5p, hsa-miR-5587-5p, hsa-miR-4690-3p, hsa-miR-1224-3p, hsa-miR-3934-5p, hsa-miR-197-3p, hsa-miR-1224-5p, hsa-miR-548ao-5p, hsa-miR-548ax, hsa-miR-8485, hsa-miR-642b-3p, hsa-miR-4714-5p,
hsa-miR-6715b-3p, hsa-miR-16-5p, hsa-miR-4668-5p, hsa-miR-8055, hsa-miR-3122, hsa-miR-1303, hsa-miR-766-5p, hsa-miR-7977, hsa-miR-4457, hsa-miR-1185-2-3p, hsa-miR-3922-5p, hsa-miR-3136-5p, hsa-miR-2054, hsa-miR-8073, hsa-miR-122-5p, hsa-miR-5010-3p, hsa-miR-5696, hsa-miR-769-5p, hsa-miR-106b-5p, hsa-miR-3915, hsa-let-7d-5p, hsa-miR-1183, hsa-miR-1276, hsa-miR-6734-3p, hsa-miR-5194,
hsa-miR-5011-5p, hsa-miR-320a-3p, hsa-miR-223-5p, hsa-miR-3619-3p, hsa-miR-5089-5p, hsa-miR-7843-3p, hsa-miR-211-5p, hsa-miR-129-5p, hsa-miR-6893-5p, hsa-miR-524-5p, hsa-miR-362-3p, hsa-miR-130b-3p, hsa-miR-7-5p, hsa-miR-98-5p, hsa-miR-6855-3p, hsa-miR-18b-5p, hsa-miR-548s, hsa-miR-570-5p, hsa-miR-6868-5p, hsa-miR-20a-3p, hsa-miR-526b-5p, hsa-miR-140-5p, hsa-miR-4318, hsa-miR-3190-3p, hsa-miR-545-5p,
hsa-miR-6840-3p, hsa-miR-548z, hsa-miR-3147, hsa-miR-3913-5p, hsa-miR-34a-5p, hsa-miR-30b-3p, hsa-miR-4500, hsa-miR-6779-5p, hsa-miR-4325, hsa-miR-376a-5p, hsa-miR-1976, hsa-miR-9-5p, hsa-let-7a-3p, hsa-miR-4433a-3p, hsa-miR-6089, hsa-miR-7151-5p, hsa-miR-149-3p, hsa-miR-372-3p, hsa-miR-335-5p, hsa-miR-3148, hsa-miR-548aw, hsa-miR-518c-5p, hsa-miR-3689a-3p, hsa-miR-1-3p, hsa-miR-548c-3p,
hsa-miR-452-3p, hsa-miR-182-5p, hsa-miR-423-3p, hsa-miR-4252, hsa-miR-4653-3p, hsa-miR-302f, hsa-miR-30a-5p, hsa-miR-7158-3p, hsa-miR-139-5p, hsa-miR-4775, hsa-miR-4781-3p, hsa-miR-6748-3p, hsa-miR-411-5p, hsa-miR-4695-3p, hsa-miR-664b-3p, hsa-miR-4720-5p, hsa-miR-579-3p, hsa-miR-6833-5p, hsa-miR-1914-3p, hsa-miR-374a-5p, hsa-miR-4666b, hsa-miR-519d-5p, hsa-miR-3672, hsa-miR-374b-5p, hsa-miR-3117-3p,
hsa-miR-548bb-3p, hsa-miR-4282, hsa-miR-4643, hsa-miR-6879-3p, hsa-miR-6074, hsa-miR-6817-3p, hsa-miR-1273h-5p, hsa-miR-145-5p, hsa-miR-582-5p, hsa-miR-143-5p, hsa-miR-4778-3p, hsa-miR-3613-3p, hsa-miR-607, hsa-miR-4430, hsa-miR-6783-5p, hsa-miR-1277-5p, hsa-miR-192-5p, hsa-miR-106a-3p, hsa-miR-3667-3p, hsa-miR-513c-3p, hsa-miR-3681-3p, hsa-miR-3191-5p, hsa-miR-6791-5p, hsa-miR-619-5p, hsa-miR-6513-5p,
hsa-miR-6780a-5p, hsa-miR-1284, hsa-miR-3173-3p, hsa-miR-147a, hsa-miR-210-5p, hsa-miR-7106-5p, hsa-miR-29a-3p, hsa-miR-3155a, hsa-miR-4428, hsa-miR-6831-5p, hsa-miR-4534, hsa-miR-339-5p, hsa-miR-6805-3p, hsa-miR-340-5p, hsa-miR-6844, hsa-miR-6884-3p, hsa-miR-4645-3p, hsa-miR-15a-5p, hsa-miR-1233-5p, hsa-miR-6788-5p, hsa-miR-103a-2-5p, hsa-miR-6165, hsa-miR-142-5p, hsa-miR-16-1-3p, hsa-miR-764,
hsa-miR-205-5p, hsa-miR-3187-3p, hsa-miR-1-5p
